Set: saliva secretion
Species: Homo sapiens
Database: Harmonizome dataset GO Biological Process Annotations 2015
Description: The regulated release of saliva from the salivary glands. In man, the saliva is a turbid and slightly viscous fluid, generally of an alkaline reaction, and is secreted by the parotid, submaxillary, and sublingual glands. In the mouth the saliva is mixed with the secretion from the buccal glands. In man and many animals, saliva is an important digestive fluid on account of the presence of the peculiar enzyme, ptyalin. (Gene Ontology, GO_0046541)
Link: http://amigo.geneontology.org/amigo/term/GO:0046541
Set type: biological process

Genes (6):
TRPC1 AQP5 KCNN4 CHRM3 STATH CHRM1
